Disease: meningoencephalitis
Species: Rattus norvegicus
Database: Alliance of Genome Resources disease annotations
Description: A central nervous system disease that involves encephalitis which occurs along with meningitis.
Identifier: DOID:10554
Synonyms: Cerebromeningitides; Cerebromeningitis; Encephalomeningitides; Encephalomeningitis; Meningoencephalitides
Parent terms: is a Central Nervous System Infections; is a Central Nervous System Viral Diseases; is a meningitis; is a encephalitis
Evidence codes: IEP expression pattern

Associated genes (1):
- Aif1 (allograft inflammatory factor 1): marker, IEP PMID:16150122
